# leptin receptor binding

Organism: Rattus norvegicus
Source: Gene Ontology annotations
Aspect: molecular function
Evidence codes: IBA biological aspect of ancestor; IEA electronic annotation; ISO sequence orthology

Binding to a leptin receptor.

Genes annotated directly (4):
- Lep (leptin): enables, IBA; IEA; ISO
- Snx4 (sorting nexin 4): enables, IEA; ISO
- Snx1 (sorting nexin 1): enables, IEA; ISO
- Snx2 (sorting nexin 2): enables, ISO

Identifier: GO:1990460
Parent terms: is a signaling receptor binding
